positive regulation of glucagon secretion (GO:0070094)
Rattus norvegicus, miEAA, GO Annotations indirect mature

microRNAs (3):
rno-miR-139-5p, rno-miR-29a-3p, rno-miR-30a-5p
